Organism: Escherichia coli K-12
Source: Gene Ontology annotations
Aspect: biological process
Evidence codes: IEA electronic annotation

Genes annotated directly (1):
- pfkB (6-phosphofructokinase 2): involved in, IEA

Further genes annotated to more specific terms (2):
- gpmA (2,3-bisphosphoglycerate-dependent phosphoglycerate mutase)
- pfkA (6-phosphofructokinase 1)

GO term: glycolytic process through fructose-6-phosphate
The chemical reactions and pathways resulting in the breakdown of a monosaccharide into pyruvate, occurring through a fructose-6-phosphate intermediate, with the concomitant production of ATP and NADH.
Identifier: GO:0061615
Synonyms: glycolysis through fructose-6-phosphate
Parent terms: is a glycolytic process
Child terms with annotated genes: glycolytic process through glucose-6-phosphate (2)
